microRNA set: DARS
Species: Homo sapiens
Database: miEAA, NPInter mature

microRNAs (74):
- hsa-miR-106a-3p
- hsa-miR-106b-3p
- hsa-miR-1224-3p
- hsa-miR-1245a
- hsa-miR-128-3p
- hsa-miR-1296-5p
- hsa-miR-130a-3p
- hsa-miR-130b-3p
- hsa-miR-132-3p
- hsa-miR-148a-3p
- hsa-miR-148b-3p
- hsa-miR-152-3p
- hsa-miR-153-3p
- hsa-miR-154-3p
- hsa-miR-155-3p
- hsa-miR-183-3p
- hsa-miR-186-3p
- hsa-miR-18b-5p
- hsa-miR-1914-3p
- hsa-miR-1915-3p
- hsa-miR-196b-3p
- hsa-miR-20b-3p
- hsa-miR-212-3p
- hsa-miR-216a-3p
- hsa-miR-216b-5p
- hsa-miR-217-5p
- hsa-miR-218-1-3p
- hsa-miR-219a-5p
- hsa-miR-2861
- hsa-miR-2909
- hsa-miR-301a-3p
- hsa-miR-301b-3p
- hsa-miR-3145-3p
- hsa-miR-3200-3p
- hsa-miR-320b
- hsa-miR-320c
- hsa-miR-320d
- hsa-miR-323a-3p
- hsa-miR-374b-3p
- hsa-miR-379-3p
- hsa-miR-384
- hsa-miR-409-5p
- hsa-miR-4276
- hsa-miR-4295
- hsa-miR-4312
- hsa-miR-433-3p
- hsa-miR-4429
- hsa-miR-448
- hsa-miR-452-3p
- hsa-miR-454-3p
- hsa-miR-4676-3p
- hsa-miR-485-3p
- hsa-miR-487a-3p
- hsa-miR-487b-3p
- hsa-miR-502-3p
- hsa-miR-508-3p
- hsa-miR-515-3p
- hsa-miR-517b-3p
- hsa-miR-519a-3p
- hsa-miR-519b-3p
- hsa-miR-519c-3p
- hsa-miR-519d-3p
- hsa-miR-519e-3p
- hsa-miR-520g-3p
- hsa-miR-520h
- hsa-miR-526b-3p
- hsa-miR-539-3p
- hsa-miR-543
- hsa-miR-548k
- hsa-miR-595
- hsa-miR-630
- hsa-miR-657
- hsa-miR-892c-3p
- hsa-miR-93-3p
